ACTL6B (Homo sapiens): relations recorded in curated interaction databases

ACTL6B interacts with ANXA7 (IntAct/BioGRID) [PMID 21900206]; APP (BioGRID) [PMID 21832049]; ATM (IntAct/BioGRID) [PMID 25640309]; ATP6V1C2 (BioGRID) [PMID 33961781]; BCL7A (IntAct/BioGRID) [PMID 28514442, 33961781]; BCL7C (IntAct/BioGRID) [PMID 28514442, 33961781]; BLTP3A (BioGRID) [PMID 33961781]; CDKN1A (IntAct/BioGRID) [PMID 21900206]; CHMP4C (BioGRID) [PMID 31586073]; CHRNG (IntAct/BioGRID) [PMID 26186194, 28514442]; COQ9 (IntAct/HPRD) [PMID 16169070]; CR1L (BioGRID) [PMID 33961781]; CSNK2B (IntAct/BioGRID) [PMID 21900206]; CTBP1 (BioGRID/HPRD) [PMID 12565893]; DDX28 (BioGRID) [PMID 33961781]; DMAP1 (BioGRID) [PMID 33961781]; DPF1 (BioGRID) [PMID 33961781]; DPF2 (IntAct/BioGRID) [PMID 26186194, 28514442, 33961781]; DPF3 (IntAct/BioGRID) [PMID 26186194, 28514442, 33961781]; EEF1AKMT2 (BioGRID) [PMID 33961781]; EP400 (BioGRID) [PMID 29028833]; ETV3 (BioGRID) [PMID 33961781]; FRMD5 (BioGRID) [PMID 33961781]; GBP3 (BioGRID) [PMID 33961781]; GSK3B (IntAct/BioGRID) [PMID 21900206].
ACTL6B interacts with H2AZ1 (BioGRID) [PMID 33961781]; H2BC1 (IntAct/BioGRID) [PMID 26186194, 28514442, 33961781]; H2BC10 (BioGRID) [PMID 33961781]; H2BC26 (BioGRID) [PMID 33961781]; H2BC4 (BioGRID) [PMID 33961781]; H2BC6 (BioGRID) [PMID 33961781]; H2BC7 (BioGRID) [PMID 33961781]; H2BC8 (BioGRID) [PMID 33961781]; HCFC1 (BioGRID) [PMID 33961781]; HJURP (BioGRID) [PMID 33961781]; HSPA8 (BioGRID) [PMID 33961781]; INO80 (BioGRID) [PMID 33961781]; IQGAP3 (BioGRID) [PMID 33961781]; IQSEC1 (BioGRID) [PMID 33961781]; LGMN (BioGRID) [PMID 33961781]; LMO3 (BioGRID) [PMID 33961781]; MAP7 (BioGRID) [PMID 33961781]; MAPT (IntAct) [PMID 35063084]; MARCHF7 (BioGRID) [PMID 33961781]; MAX (BioGRID) [PMID 29028833]; MED14 (BioGRID) [PMID 26344197]; MRPL27 (BioGRID) [PMID 33961781]; MTPAP (BioGRID) [PMID 33961781]; NDUFS5 (BioGRID) [PMID 33961781]; PLEKHA3 (BioGRID) [PMID 33961781].
ACTL6B interacts with PLEKHA4 (BioGRID) [PMID 31091453]; PLK1 (IntAct/BioGRID) [PMID 21900206]; PRELID1 (BioGRID) [PMID 33961781]; PRKN (BioGRID) [PMID 35256949]; RECQL4 (BioGRID) [PMID 33961781]; RING1 (BioGRID) [PMID 33961781]; RIT1 (BioGRID) [PMID 33961781]; RUVBL1 (IntAct/BioGRID) [PMID 28514442, 33961781]; RUVBL2 (IntAct/BioGRID) [PMID 28514442, 33961781]; SELENON (BioGRID) [PMID 33961781]; SENP5 (BioGRID) [PMID 33961781]; SETX (BioGRID) [PMID 33961781]; SLC35A5 (IntAct/BioGRID) [PMID 28514442, 33961781]; SLC38A7 (IntAct/BioGRID) [PMID 28514442]; SMARCA2 (IntAct/BioGRID/HPRD) [PMID 12437990, 31753913]; SMARCB1 (BioGRID) [PMID 33961781]; SMARCC2 (IntAct/BioGRID) [PMID 28514442, 33961781]; SMARCD1 (IntAct/BioGRID) [PMID 26186194, 28514442, 33961781]; SMG8 (BioGRID) [PMID 33961781]; SMN1 (IntAct/BioGRID) [PMID 21900206]; SMN2 (IntAct/BioGRID) [PMID 21900206]; SPRED2 (BioGRID) [PMID 33961781]; SS18 (IntAct/BioGRID) [PMID 26186194, 28514442, 33961781]; SS18L2 (BioGRID) [PMID 33961781]; SSX2 (BioGRID) [PMID 26186194, 28514442, 33961781].
ACTL6B interacts with SSX2B (BioGRID) [PMID 26186194, 28514442, 33961781]; STAG3L1 (BioGRID) [PMID 33961781]; TEP1 (BioGRID) [PMID 33961781]; TK1 (IntAct/BioGRID) [PMID 21900206]; TRIM67 (BioGRID) [PMID 36215168]; TUBA1A (BioGRID) [PMID 33961781]; TUBB8 (BioGRID) [PMID 33961781]; WRAP73 (BioGRID) [PMID 33961781]; YEATS4 (IntAct/BioGRID) [PMID 26186194, 28514442, 33961781]; ZNG1C (BioGRID) [PMID 33961781]; ZNHIT1 (BioGRID) [PMID 33961781].
ACTL6B is in a complex with ACTB (IntAct/CORUM) [PMID 9843504, 9845365, 10884406, 11073988, 11078522, 11790558 and 9 more]; ACTG1 (CORUM) [PMID 11078522]; ACTL6A (CORUM) [PMID 11078522]; ARID1A (IntAct/CORUM) [PMID 9843504, 9845365, 10884406, 11073988, 11078522, 11790558 and 5 more]; ARID1B (IntAct/CORUM) [PMID 9843504, 9845365, 10884406, 11073988, 11078522, 11790558 and 6 more]; ARID2 (IntAct) [PMID 9843504, 9845365, 10884406, 11073988, 11790558, 12620226 and 4 more]; BCL7A (IntAct) [PMID 9843504, 11790558, 12620226, 14681455, 23644491, 28408647 and 3 more]; BCL7B (IntAct) [PMID 9843504, 11790558, 12620226, 14681455, 23644491, 28408647 and 3 more]; BCL7C (IntAct) [PMID 9843504, 11790558, 12620226, 14681455, 23644491, 28408647 and 3 more]; BICRA (IntAct) [PMID 9843504, 11790558, 12620226, 14681455, 23644491, 28408647 and 3 more]; BICRAL (IntAct) [PMID 9843504, 11790558, 12620226, 14681455, 23644491, 28408647 and 3 more]; BRD7 (IntAct) [PMID 9843504, 9845365, 10884406, 11073988, 11790558, 12620226 and 4 more]; BRD9 (IntAct) [PMID 9843504, 11790558, 12620226, 14681455, 23644491, 28408647 and 3 more]; DPF1 (IntAct) [PMID 9843504, 9845365, 10884406, 11073988, 11790558, 12620226 and 5 more]; DPF3 (IntAct) [PMID 9843504, 9845365, 10884406, 11073988, 11790558, 12620226 and 5 more]; PBRM1 (IntAct) [PMID 9843504, 9845365, 10884406, 11073988, 11790558, 12620226 and 4 more]; PHF10 (IntAct) [PMID 9843504, 9845365, 10884406, 11073988, 11790558, 12620226 and 4 more]; SMARCA2 (IntAct/CORUM) [PMID 9843504, 9845365, 10884406, 11073988, 11078522, 11790558 and 9 more]; SMARCA4 (IntAct/CORUM) [PMID 9843504, 9845365, 10884406, 11073988, 11078522, 11790558 and 9 more]; SMARCB1 (IntAct/CORUM) [PMID 9843504, 9845365, 10884406, 11073988, 11078522, 11790558 and 6 more]; SMARCC1 (IntAct/CORUM) [PMID 9843504, 9845365, 10884406, 11073988, 11078522, 11790558 and 9 more]; SMARCC2 (IntAct/CORUM) [PMID 9843504, 9845365, 10884406, 11073988, 11078522, 11790558 and 6 more]; SMARCD1 (IntAct/CORUM) [PMID 9843504, 9845365, 10884406, 11073988, 11078522, 11790558 and 9 more]; SMARCD2 (IntAct) [PMID 9843504, 9845365, 10884406, 11073988, 11790558, 12620226 and 5 more]; SMARCD3 (IntAct) [PMID 9843504, 9845365, 10884406, 11073988, 11790558, 12620226 and 5 more].
ACTL6B is in a complex with SMARCE1 (IntAct/CORUM) [PMID 9843504, 9845365, 10884406, 11073988, 11078522, 11790558 and 6 more]; SS18 (IntAct) [PMID 9843504, 11790558, 12620226, 14681455, 23644491, 28408647 and 3 more].